Organism: Danio rerio
Source: ZFIN single-gene phenotypes, by affected structure or process
Aspect: biological process

Genes whose perturbation gives this phenotype (2):
- adgrg1 (adhesion G protein-coupled receptor G1): (disrupted) adgrg1<stl13/stl13> ZDB-PUB-180126-6
- dync1h1 (dynein, cytoplasmic 1, heavy chain 1): (decreased process quality) dync1h1<vu76/vu76>; vu16Tg ZDB-PUB-141210-13

Further genes annotated to more specific terms (1):
- tuba8l3 (tubulin, alpha 8 like 3)

Phenotype: myelin maintenance
The process of preserving the structure and function of mature myelin. This includes maintaining the compact structure of myelin necessary for its electrical insulating characteristics as well as the structure of non-compact regions such as Schmidt-Lantermann clefts and paranodal loops. This does not include processes responsible for maintaining the nodes of Ranvier, which are not part of the myelin sheath.
Identifier: GO:0043217
Synonyms: myelin sheath maintenance
Parent terms: is a plasma membrane organization; part of myelination
Child terms with annotated genes: peripheral nervous system myelin maintenance (1)
